Organism: Homo sapiens
Source: Enrichr library ARCHS4 Kinases Coexp
Set type: genes whose expression correlates most with the named gene across public RNA-seq samples
Resource: http://amp.pharm.mssm.edu/archs4

Genes (299):
ABL2, AC099535.4, ACTG1P14, ACTN1, ACTN4, ADAM9, ADAMTS1, ADGRL4, AEN, AFAP1, AFAP1L1, AFF4, AJUBA, ALCAM, AMIGO2, AMOTL1, AMOTL2, ANKRD50, ANLN, ANXA2, AP1S1, APPBP2, ARHGAP29, ARHGEF12, ARHGEF28,
ARPP19, ARSI, ARSJ, ASAP2, ASCC3, ASPH, ATL3, ATMIN, ATP6AP2, BACE2, BAMBI, BCAR1, BCAR3, BCL6B, BDKRB2, BRIP1, BTG2, CALU, CAMSAP2, CANX, CAPN2, CAV1, CAV2, CAVIN1, CCDC47,
CCN1, CCND1, CD59, CDC42BPB, CDC42EP3, CDC50A, CDC50B, CDKN1A, CDYL2, CFC1, CHGB, CHST3, CKAP4, CLIC4, CLTC, CNOT12, COL4A1, COL4A2, COPA, COPB2, COPG1, CPA4, CPNE3, CRIM1, CRYBA2,
CSRP1, CTD-2313D3.1, CTNNA1, CTNND1, DAG1, DCBLD1, DCLRE1B, DKK1, DLC1, DLG1, DLL4, DOCK1, DSTN, DYNC1H1, EDN1, EFNB2, EFR3A, EIF4G2, ELAPOR1, EPHA2, ESM1, ESR1, EVA1A, EXT1, EXT2,
FAM114A1, FAP, FAT1, FBN1, FKBP9, FLNA, FLNB, FLT1, FNDC3A, FOSL1, FOXA1, FRMD6, FRS2, FSTL3, FSTL5, FUCA2, FZD6, GADD45A, GATA3, GC, GCG, GDF15, GNG12, GPR119, HDLBP,
HEG1, HOXC11, HOXC13, ID1, IER5, IER5L, IL6ST, INHBB, INPP4B, IRS1, ITGA3, ITGAV, ITGB1, ITPRIPL2, KDELR2, KDR, KIRREL1, KRT18, KRT8, KRT80, LAMA4, LAMB1, LAMC1, LIF, LIMA1,
LMNA, LOXL2, LOXL4, LRATD2, LRP11, LRRC17, LTBP1, LURAP1L, MARCHF4, MBTPS1, MCFD2, MET, MSX2, MTCO1P42, MYL12B, MYO1B, MYO1C, MYOF, NCEH1, NDST1, NIBAN2, NPTN, NRAS, NRG1, NRP1,
NT5E, OSMR, OVOL1, PALLD, PAM, PAPSS2, PARD6B, PARVA, PDGFB, PELO, PFKP, PHLDA3, PHLDB2, PKM, PLOD2, PLS3, POLH, PPIC, PPP1R15B, PPP1R3C, PPP1R3D, PRICKLE2, PRMT6, PRSS23, PSMD2,
PSMD6, PTGFRN, PTP4A1, PTPN11, PTPN14, PTPRK, PTPRM, PTTG1IP, PVR, PXDN, RAD23B, RAI14, RASSF8, RCN1, REEP3, REEP5, RFX6, RGS4, RHBDF1, RHOB, RHOC, RIPK4, RNF139, RRM2B, S100A16,
SCARB2, SCG2, SCG5, SDC4, SEC61A1, SEMA3C, SERPINH1, SH3BP4, SHC1, SIX4, SLC25A24, SLC30A1, SLC35B2, SLC38A2, SLC39A6, SLC3A2, SMG8, SMURF2, SNAI2, SOCS6, SOWAHB, SPINT2, SPTSSB, SSR3, STARD13,
STC2, STT3A, SURF4, TAX1BP3, TEAD1, TENT5A, TGFB2, TGM2, THBS1, THSD1, THSD4, TJP1, TM4SF4, TMED2, TMED7-TICAM2, TMEM132A, TNFAIP1, TNFRSF10B, TNFRSF10D, TNFRSF12A, TOB1, TP53I3, TRAM2, TRIM16, TRIM37,
TRIO, TRPS1, TSKU, TTC39A, TUBB6, TUFT1, TUSC3, TWF1, TWSG1, TXNRD1, UBC, UBE3C, UGCG, VAMP3, VANGL1, VCP, VMP1, WWC1, WWTR1, XBP1, YAP1, YES1, ZMAT3, ZNF217

Gene list: PLK2 human kinase ARCHS4 coexpression
